poly-N-acetyllactosamine biosynthetic process (GO:0030311)
Mus musculus, miEAA, GO Annotations indirect mature

microRNAs (24):
mmu-miR-1b-5p, mmu-miR-297a-5p, mmu-miR-297b-3p, mmu-miR-297b-5p, mmu-miR-297c-5p, mmu-miR-30e-5p, mmu-miR-329-3p, mmu-miR-362-3p, mmu-miR-381-3p, mmu-miR-466a-3p, mmu-miR-466b-3p, mmu-miR-466c-3p, mmu-miR-466d-3p, mmu-miR-466e-3p, mmu-miR-466f-3p, mmu-miR-466i-3p, mmu-miR-466m-3p, mmu-miR-466o-3p, mmu-miR-466p-3p, mmu-miR-467f, mmu-miR-467g, mmu-miR-539-3p, mmu-miR-669f-3p, mmu-miR-9-5p
